# positive regulation of secretion by cell

Organism: Homo sapiens
Source: Gene Ontology annotations
Aspect: biological process
Evidence codes: IEA electronic annotation

Any process that activates or increases the frequency, rate or extent of secretion by cell.

Genes annotated directly (1):
- DNM1L (dynamin 1L): involved in, IEA

Further genes annotated to more specific terms (280):
VAMP7, MCU, CACNA2D1, GNAS, CACNA1B, NNAT, OXT, GATA1, CRHR1, EFNA5, RAB7A, PRKACB, CASR, FFAR4, P2RX4, SNX4, PPID, TGFB1, RPH3A, RGCC, DOC2A, MC5R, SOX4, SPP1, STXBP5,
TUNAR, ARF6, IGF1, NLGN1, RAB5A, GHRH, STX4, SMPD3, GHRL, RAC1, ABAT, SNF8, TGFB3, HLA-F, SYT1, SLC2A2, TREM2, SLC30A8, MLXIPL, GDNF, ILDR1, MIR199B, GHRHR, LAMP1, GRK2,
RETN, PRKN, P2RY1, CLASP2, DOC2B, PRKD1, NLGN2, CACNG4, CD160, FGB, EXPH5, RAB2B, AVPR1A, RAB27A, DYNLL1, FGR, IFNG, RUFY4, BLK, POFUT3, RAB3A, SPHK2, ECRG4, TRPM4, HYAL3,
MYB, GPLD1, HCAR2, CAMP, TMED10, NKX6-1, GPRC6A, CD33, NMU, UCN3, CRH, PLA2G6, PPP3CB, GRP, RPH3AL, IL13, OR51E2, ALDOA, INHBB, RFX6, POMC, UNC13B, ATP13A2, NR1H4, GCG,
SELENOT, SLC4A8, GOLPH3L, TRPM5, ABCC8, RBP4, ARRB1, RAB9A, GATA2, TLR2, INHA, CYP19A1, APBB3, PRKACA, PLA2G3, KISS1R, PRKCA, STXBP1, IL1A, ADCYAP1, ZP3, TAC1, KISS1, CD177, VPS4B,
POFUT4, SYBU, RAB3GAP1, OSBP, GPER1, PTPN23, RAB3D, SDC4, PLA2G1B, TLR4, TACR3, HNF1A, APBB1, RAPGEF3, SDCBP, FGG, OXCT1, PRKACG, SIRT3, FRMD4A, GIPR, PLA2G10, PDCD6IP, VEGFC, ITGAM,
MRGPRE, DRD2, GRM5, HGS, ADORA3, NKX3-1, SYTL4, AIMP1, TNFRSF11A, FGA, RAB8B, PPARG, LRRC8A, HLA-DRB1, TGFB2, GAB2, UCN, NADK, RAB27B, AP1G1, BMP6, MYO18A, AVP, WLS, NMB,
TACR2, PDX1, SCT, PPP3CA, KCNB1, SNCA, DTNBP1, NEUROD1, DAB2, IRS2, TRPA1, SOX11, ANKRD1, VPS35, HFE, MYRIP, BAIAP3, VPS4A, PCK2, GABBR1, S100A10, IL1B, EDN3, BAD, IER3IP1,
C1QTNF3, OPRK1, SDC1, GCK, CRHR2, ANG, TSG101, RASL10B, TMEM181, CADPS, SYT10, MYH10, C2CD2L, KMO, ADAM8, CAPN10, ABCG1, GPR158, MIF, TARDBP, NTSR1, ITGB2, LEP, F2RL1, CARTPT,
RAPGEF4, VAMP8, STX1A, SLC18A3, MICU3, SYT4, INHBA, ADAM9, TNFSF11, EDN1, JAK2, ADORA2A, GAL, FFAR1, PPARD, CLASP1, ANXA2, ADCY8, ITSN1, SCAMP5, INS, TFR2, CD2AP, PSMD9, GOLPH3,
SYT7, TCF7L2, CHMP2A, CXCL12, SIRT6, TM7SF3, BSG, BGLAP, STX1B, CD38, KLRC2, GLUD1, GNAQ, BMP2, ACSL4, TACR1, UNC13D, PPIA, NR0B2, ISL1, AACS, CHRNB2, STAM, ACHE, SLC6A4,
SLC12A2, RAB15, GALR1, CADPS2, C1QTNF1

Identifier: GO:1903532
Synonyms: positive regulation of cellular secretion; up regulation of cellular secretion; up regulation of secretion by cell; up-regulation of cellular secretion; up-regulation of secretion by cell; upregulation of cellular secretion
Parent terms: is a positive regulation of cellular process; is a positive regulation of secretion; is a regulation of secretion by cell
Regulates: positively regulates secretion by cell
Child terms with annotated genes: positive regulation of neurotransmitter secretion (19); positive regulation of extracellular matrix constituent secretion (3); positive regulation of glutamate secretion (10); positive regulation of serotonin secretion (1); positive regulation of prostaglandin secretion (8); positive regulation of catecholamine secretion (11); positive regulation of exocytosis (81); positive regulation of hormone secretion (142); positive regulation of protein secretion (138); positive regulation of aspartate secretion (2)
